Organism: Rattus norvegicus
Source: Gene Ontology annotations
Aspect: cellular component
Evidence codes: IEA electronic annotation; ISO sequence orthology

Genes annotated directly (1):
- Taf9 (TATA-box binding protein associated factor 9): part of, ISO

Genes annotated directly: part of, IEA; ISO (5):
- Nop56 (NOP56 ribonucleoprotein)
- Nop58 (NOP58 ribonucleoprotein)
- Nufip1 (nuclear FMR1 interacting protein 1)
- Pih1d1 (PIH1 domain containing 1)
- Znhit6 (zinc finger, HIT-type containing 6)

GO term: pre-snoRNP complex
A ribonucleoprotein complex that contains a precursor small nucleolar RNA (pre-snoRNA) and associated proteins, and forms during small nucleolar ribonucleoprotein complex (snoRNP) assembly. Pre-snoRNP complexes may contain proteins not found in the corresponding mature snoRNP complexes.
Identifier: GO:0070761
Synonyms: pre-small nucleolar ribonucleoprotein complex
Parent terms: is a ribonucleoprotein complex
